Organism: Homo sapiens
Source: miEAA, GO Annotations indirect mature

microRNAs (86):
- hsa-let-7e-5p
- hsa-miR-1260b
- hsa-miR-1273h-5p
- hsa-miR-142-3p
- hsa-miR-1827
- hsa-miR-1910-3p
- hsa-miR-194-5p
- hsa-miR-197-5p
- hsa-miR-204-5p
- hsa-miR-21-5p
- hsa-miR-211-5p
- hsa-miR-214-5p
- hsa-miR-23b-3p
- hsa-miR-24-3p
- hsa-miR-2467-3p
- hsa-miR-30b-3p
- hsa-miR-30c-1-3p
- hsa-miR-30c-2-3p
- hsa-miR-3122
- hsa-miR-3132
- hsa-miR-3171
- hsa-miR-3190-5p
- hsa-miR-3192-3p
- hsa-miR-3529-5p
- hsa-miR-3612
- hsa-miR-3689a-3p
- hsa-miR-3689b-3p
- hsa-miR-3689c
- hsa-miR-379-3p
- hsa-miR-379-5p
- hsa-miR-3913-5p
- hsa-miR-3926
- hsa-miR-3938
- hsa-miR-411-3p
- hsa-miR-4284
- hsa-miR-4464
- hsa-miR-4470
- hsa-miR-4502
- hsa-miR-450a-1-3p
- hsa-miR-4514
- hsa-miR-4524b-3p
- hsa-miR-4649-3p
- hsa-miR-4692
- hsa-miR-4695-5p
- hsa-miR-4722-5p
- hsa-miR-4748
- hsa-miR-4755-5p
- hsa-miR-4762-3p
- hsa-miR-4768-3p
- hsa-miR-4780
- hsa-miR-4786-5p
- hsa-miR-4804-3p
- hsa-miR-5006-3p
- hsa-miR-548ac
- hsa-miR-548as-3p
- hsa-miR-548bb-3p
- hsa-miR-548d-3p
- hsa-miR-548h-3p
- hsa-miR-548s
- hsa-miR-548z
- hsa-miR-590-3p
- hsa-miR-623
- hsa-miR-627-3p
- hsa-miR-650
- hsa-miR-6511a-5p
- hsa-miR-6511b-5p
- hsa-miR-6513-5p
- hsa-miR-6514-3p
- hsa-miR-6755-5p
- hsa-miR-6758-5p
- hsa-miR-6779-5p
- hsa-miR-6780a-5p
- hsa-miR-6780b-3p
- hsa-miR-6788-5p
- hsa-miR-6808-5p
- hsa-miR-6811-3p
- hsa-miR-6811-5p
- hsa-miR-6847-3p
- hsa-miR-6849-3p
- hsa-miR-6856-5p
- hsa-miR-6893-5p
- hsa-miR-7162-3p
- hsa-miR-887-5p
- hsa-miR-9-5p
- hsa-miR-940
- hsa-miR-942-3p

microRNA set: acetyl-CoA catabolic process (GO:0046356)
